Set: Mesothelial CL0000077
Species: Homo sapiens
Database: Enrichr library Azimuth Cell Types 2021
Set type: marker genes of a cell type
Resource: https://azimuth.hubmapconsortium.org/

Genes (13):
- ALDH1A3 (aldehyde dehydrogenase 1 family member A3)
- GALNT9 (polypeptide N-acetylgalactosaminyltransferase 9)
- SLPI (secretory leukocyte peptidase inhibitor)
- MGARP (mitochondria localized glutamic acid rich protein)
- DMKN (dermokine)
- WT1 (WT1 transcription factor)
- SERPING1 (serpin family G member 1)
- C3 (complement C3)
- GFPT2 (glutamine--fructose-6-phosphate transaminase 2)
- C1S (complement C1s)
- DSC3 (desmocollin 3)
- ITLN1 (intelectin 1)
- PRG4 (proteoglycan 4)
